# neurodevelopmental disorder with speech delay and behavioral abnormalities

Organism: Rattus norvegicus
Source: Rat Genome Database disease ontology annotations
Evidence codes: ISO sequence orthology

An autosomal dominant intellectual developmental disorder characterized by delayed motor, speech, and/or cognitive development beginning in infancy or early childhood and behavioral abnormalities that has material basis in heterozygous mutation in the UBR5 gene on chromosome 8q22.

Genes annotated directly (1):
- Ubr5 (ubiquitin protein ligase E3 component n-recognin 5): ISO from OMIM; ISO from ClinVar PMID:25741868

Identifier: DOID:0070710
Synonyms: NEDSBH
Parent terms: is a autosomal dominant intellectual developmental disorder
